Organism: Homo sapiens
Source: Gene Ontology annotations
Aspect: cellular component
Evidence codes: IBA biological aspect of ancestor; IDA direct assay; IEA electronic annotation; ISS sequence or structural similarity; TAS traceable author statement

Genes annotated directly (33):
- RAB7B (RAB7B, member RAS oncogene family): is active in, IBA | located in, IDA PMID:21255211; IEA
- NOD2 (nucleotide binding oligomerization domain containing 2): located in, IDA PMID:31649195
- ABCA1 (ATP binding cassette subfamily A member 1): located in, IDA PMID:15469992
- MTOR (mechanistic target of rapamycin kinase): located in, IDA PMID:27623384; IEA
- RAB32 (RAB32, member RAS oncogene family): located in, IDA PMID:21255211; IEA
- VAMP7: located in, ISS PMID:15470500
- RAB34 (RAB34, member RAS oncogene family): is active in, IBA | located in, IDA PMID:21255211; IEA
- RAB11FIP5 (RAB11 family interacting protein 5): is active in, IBA
- MPO (myeloperoxidase): is active in, IDA PMID:17074761 | located in, IEA
- ANXA11 (annexin A11): located in, IDA (part of mature neutrophil) PMID:9188810
- RAB22A (RAB22A, member RAS oncogene family): located in, IDA PMID:21255211; IEA
- RAB11A (RAB11A, member RAS oncogene family): located in, IDA PMID:21255211; IEA
- CLCN3 (Cl-/H+ antiporter 3): located in, IDA (part of granulocyte) PMID:16522634
- RAB9A (RAB9A, member RAS oncogene family): is active in, IBA | located in, IDA PMID:21255211; IEA
- RAB20 (RAB20, member RAS oncogene family): located in, IDA PMID:21255211; IEA
- CORO1A (coronin 1A): located in, IDA (part of mature neutrophil) PMID:17442961
- RAB11B (RAB11B, member RAS oncogene family): located in, IDA PMID:21255211; IEA
- RAB8A (RAB8A, member RAS oncogene family): located in, IDA PMID:21255211; IEA
- MPEG1 (macrophage expressed 1): located in, ISS
- SYT11 (synaptotagmin 11): located in, ISS (part of macrophage); IEA
- STX12 (syntaxin 12): located in, IDA PMID:15469992
- RAB23 (RAB23, member RAS oncogene family): located in, IDA PMID:21255211; IEA
- RAB14 (RAB14, member RAS oncogene family): is active in, IBA | located in, IDA PMID:21255211; IEA
- PLD4 (phospholipase D family member 4): located in, IEA | part of, ISS
- RAB43 (RAB43, member RAS oncogene family): located in, IDA PMID:21255211; IEA
- ZDHHC5 (zDHHC palmitoyltransferase 5): located in, IDA PMID:31649195; IEA
- RAB9B (RAB9B, member RAS oncogene family): is active in, IBA | located in, IDA PMID:21255211; IEA
- RAB38 (RAB38, member RAS oncogene family): located in, IDA PMID:21255211; IEA
- CTSS (cathepsin S): located in, IDA PMID:30612035; IEA
- RAB31 (RAB31, member RAS oncogene family): located in, IDA PMID:21255211; IEA
- RAB7A (RAB7A, member RAS oncogene family): is active in, IBA | located in, IDA PMID:21255211
- RAB8B (RAB8B, member RAS oncogene family): located in, IDA PMID:21255211; IEA
- RAB39A (RAB39A, member RAS oncogene family): located in, IDA PMID:21255211

Genes annotated directly: located in, IEA (39):
- ACTG1 (actin gamma 1)
- AMBRA1 (autophagy and beclin 1 regulator 1)
- APPL1 (adaptor protein, phosphotyrosine interacting with PH domain and leucine zipper 1)
- APPL2 (adaptor protein, phosphotyrosine interacting with PH domain and leucine zipper 2)
- ATG14 (autophagy related 14)
- BECN1 (beclin 1)
- CD82 (CD82 molecule)
- CDC42 (cell division cycle 42)
- CDC42EP2 (CDC42 effector protein 2)
- CDC42EP4 (CDC42 effector protein 4)
- CYBB (cytochrome b-245 beta chain)
- ELANE (elastase, neutrophil expressed)
- FLNB (filamin B)
- GSN (gelsolin)
- KIF5B (kinesin family member 5B)
- LAMP1 (lysosome associated membrane protein 1)
- LRRK2 (leucine rich repeat kinase 2)
- NOD1 (nucleotide binding oligomerization domain containing 1)
- PIK3C3 (phosphatidylinositol 3-kinase catalytic subunit type 3)
- PLA2G5 (phospholipase A2 group V)
- RAP1A (RAP1A, member of RAS oncogene family)
- SLAMF1 (signaling lymphocytic activation molecule family member 1)
- SNX3 (sorting nexin 3)
- STX4 (syntaxin 4)
- STX8 (syntaxin 8)
- STXBP2 (syntaxin binding protein 2)
- STXBP3 (syntaxin binding protein 3)
- STXBP4 (syntaxin binding protein 4)
- TCIRG1 (T cell immune regulator 1, ATPase H+ transporting V0 subunit a3)
- TLR7 (toll like receptor 7)
- TLR9 (toll like receptor 9)
- TRIM14 (tripartite motif containing 14)
- UNC93B1 (unc-93B1 regulator of TLR signaling)
- UVRAG (UV radiation resistance associated)
- VAMP4
- VIM (vimentin)
- VPS26B (VPS26 retromer complex component B)
- WAS (WASP actin nucleation promoting factor)
- ZYX (zyxin)

Genes annotated directly: located in, ISS; IEA (5):
FMNL1 HAVCR1 RAB5A SCIMP SRGAP2

Genes annotated directly: located in, TAS (4):
ITGAV PDIA3 ITGB5 CD36

Further genes annotated to more specific terms (65):
- ADAM8 (ADAM metallopeptidase domain 8)
- ANXA3 (annexin A3)
- ATG12 (autophagy related 12)
- ATG5 (autophagy related 5)
- ATP6V0A1 (ATPase H+ transporting V0 subunit a1)
- ATP6V0A2 (ATPase H+ transporting V0 subunit a2)
- ATP6V0A4 (ATPase H+ transporting V0 subunit a4)
- ATP6V0B (ATPase H+ transporting V0 subunit b)
- ATP6V0C (ATPase H+ transporting V0 subunit c)
- ATP6V0D1 (ATPase H+ transporting V0 subunit d1)
- ATP6V0D2 (ATPase H+ transporting V0 subunit d2)
- ATP6V0E1 (ATPase H+ transporting V0 subunit e1)
- ATP6V0E2 (ATPase H+ transporting V0 subunit e2)
- ATP7A (ATPase copper transporting alpha)
- B2M (beta-2-microglobulin)
- CALR (calreticulin)
- CLEC4E (C-type lectin domain family 4 member E)
- CYBA (cytochrome b-245 alpha chain)
- DMBT1 (deleted in malignant brain tumors 1)
- DNM2 (dynamin 2)
- GNLY (granulysin)
- HGS (hepatocyte growth factor-regulated tyrosine kinase substrate)
- HLA-A (major histocompatibility complex, class I, A)
- HLA-B (major histocompatibility complex, class I, B)
- HLA-C (major histocompatibility complex, class I, C)
- HLA-E (major histocompatibility complex, class I, E)
- HLA-F (major histocompatibility complex, class I, F)
- HLA-G (major histocompatibility complex, class I, G)
- HLA-H (major histocompatibility complex, class I, H (pseudogene))
- HVCN1 (hydrogen voltage gated channel 1)
- INPP5B (inositol polyphosphate-5-phosphatase B)
- IRGM (immunity related GTPase M)
- LAMP2 (lysosome associated membrane protein 2)
- LTF (lactotransferrin)
- MCOLN1 (mucolipin TRP cation channel 1)
- MTMR4 (myotubularin related protein 4)
- NCF1 (neutrophil cytosolic factor 1)
- NCF2 (neutrophil cytosolic factor 2)
- NCF4 (neutrophil cytosolic factor 4)
- OCRL (OCRL inositol polyphosphate-5-phosphatase)
- PGLYRP1 (peptidoglycan recognition protein 1)
- PIK3R4 (phosphoinositide-3-kinase regulatory subunit 4)
- PIKFYVE (phosphoinositide kinase, FYVE-type zinc finger containing)
- PIP4P1 (phosphatidylinositol-4,5-bisphosphate 4-phosphatase 1)
- PIP4P2 (phosphatidylinositol-4,5-bisphosphate 4-phosphatase 2)
- RAB10 (RAB10, member RAS oncogene family)
- RAB11FIP1 (RAB11 family interacting protein 1)
- RAC2 (Rac family small GTPase 2)
- RILP (Rab interacting lysosomal protein)
- SEC22B
- SLC11A1 (solute carrier family 11 member 1)
- SLC15A2 (solute carrier family 15 member 2)
- SLC48A1 (solute carrier family 48 member 1)
- SLC9A9 (solute carrier family 9 member A9)
- SNAP23 (synaptosome associated protein 23)
- SYK (spleen associated tyrosine kinase)
- SYT7 (synaptotagmin 7)
- TAP1 (transporter 1, ATP binding cassette subfamily B member)
- TAP2 (transporter 2, ATP binding cassette subfamily B member)
- TAPBP (TAP binding protein)
- TLR1 (toll like receptor 1)
- TLR2 (toll like receptor 2)
- TLR6 (toll like receptor 6)
- VAMP3
- VAMP8

GO term: phagocytic vesicle
A membrane-bounded intracellular vesicle that arises from the ingestion of particulate material by phagocytosis.
Identifier: GO:0045335
Synonyms: phagosome
Parent terms: is a endocytic vesicle
Child terms with annotated genes: phagocytic vesicle membrane (83); early phagosome (14); phagolysosome (7); phagocytic vesicle lumen (5)
